Organism: Mus musculus
Source: MSigDB 2026.2.Mm, GO biological process

Members (14):
- Slc16a9 (solute carrier family 16 (monocarboxylic acid transporters), member 9)
- Slc22a1 (solute carrier family 22 (organic cation transporter), member 1)
- Slc22a15 (solute carrier family 22 (organic anion/cation transporter), member 15)
- Slc22a16 (solute carrier family 22 (organic cation transporter), member 16)
- Slc22a21 (solute carrier family 22 (organic cation transporter), member 21)
- Slc22a4 (solute carrier family 22 (organic cation transporter), member 4)
- Slc22a5 (solute carrier family 22 (organic cation transporter), member 5)
- Slc25a20 (solute carrier family 25 (mitochondrial carnitine/acylcarnitine translocase), member 20)
- Slc38a2 (solute carrier family 38, member 2)
- Slc6a12 (solute carrier family 6 (neurotransmitter transporter, betaine/GABA), member 12)
- Slc6a14 (solute carrier family 6 (neurotransmitter transporter), member 14)
- Slc6a20a (solute carrier family 6 (neurotransmitter transporter), member 20A)
- Slc6a20b (solute carrier family 6 (neurotransmitter transporter), member 20B)
- Slc7a6 (solute carrier family 7 (cationic amino acid transporter, y+ system), member 6)

Set: GOBP_AMINO_ACID_BETAINE_TRANSPORT
amino-acid betaine transport
Exact source: GO:0015838
